GO term: complement component C5a receptor activity
Species: Canis lupus familiaris
Database: Gene Ontology annotations
Description: Combining with the C5a product of the complement cascade and transmitting the signal from one side of the membrane to the other to initiate a change in cell activity.
Identifier: GO:0004878
Parent terms: is a opsonin receptor activity; is a complement receptor activity
Aspect: molecular function
Evidence codes: IBA biological aspect of ancestor; IEA electronic annotation; ISS sequence or structural similarity

Genes annotated directly (3):
- C5AR1 (complement C5a receptor 1): enables, IBA; IEA; ISS
- C5AR2 (complement C5a receptor 2): enables, IBA; IEA
- C3AR1 (complement C3a receptor 1): enables, IBA; IEA
